# phosphorus metabolic process

Organism: Danio rerio
Source: Gene Ontology annotations
Aspect: biological process
Further genes annotated only to more specific terms: 457
Evidence codes: IEA electronic annotation

The chemical reactions and pathways involving the nonmetallic element phosphorus or compounds that contain phosphorus.

Genes annotated directly: involved in, IEA (4):
dgke fig4a inpp4aa inpp4ab

Identifier: GO:0006793
Synonyms: phosphorus metabolism
Parent terms: is a metabolic process
Child terms with annotated genes: nucleoside triphosphate metabolic process (60); deoxyribonucleoside diphosphate biosynthetic process (2); deoxyribonucleoside diphosphate catabolic process (1); organophosphate metabolic process (460)
